Compound: TERAZOSIN HYDROCHLORIDE
Species: Homo sapiens
Database: DGIdb

Targets (6):
- KDM4E (lysine demethylase 4E): DTC
- GAA (alpha glucosidase): DTC
- ADRA1A (adrenoceptor alpha 1A): inhibitor; ChEMBL
- HSD17B10 (hydroxysteroid 17-beta dehydrogenase 10): DTC
- ADRA1D (adrenoceptor alpha 1D): inhibitor; ChEMBL
- ADRA1B (adrenoceptor alpha 1B): inhibitor; ChEMBL
